Pneumonia
Homo sapiens, Human Phenotype Ontology gene annotations

Inflammation of any part of the lung parenchyma.

Identifier: HP:0002090
Parent terms: is a Increased inflammatory response; is a Unusual lower respiratory tract infection
Child terms with annotated genes: Recurrent pneumonia (160); Acute infectious pneumonia (6); Aspiration pneumonia (107)

Genes with this phenotype in their diseases (114):
- ABCA3 (ATP binding cassette subfamily A member 3): Pediatric acute respiratory distress syndrome (ORPHA:685082, occasional)
- ACADVL (acyl-CoA dehydrogenase very long chain): Very long chain acyl-CoA dehydrogenase deficiency (ORPHA:26793, very rare)
- ACP5 (acid phosphatase 5, tartrate resistant): Spondyloenchondrodysplasia with immune dysregulation (OMIM:607944); Spondyloenchondrodysplasia (ORPHA:1855, very rare)
- ACTA1 (actin alpha 1, skeletal muscle): Rigid spine syndrome (ORPHA:97244, frequent)
- ACTC1 (actin alpha cardiac muscle 1): Atrial septal defect, ostium secundum type (ORPHA:99103, very rare)
- ADA (adenosine deaminase): Omenn syndrome (ORPHA:39041, frequent); severe combined immunodeficiency, autosomal recessive, T cell-negative, B cell-negative, NK cell-negative, due to adenosine deaminase deficiency (OMIM:102700)
- ALDH3A2 (aldehyde dehydrogenase 3 family member A2): Sjögren-Larsson syndrome (ORPHA:816, very rare)
- ARSB (arylsulfatase B): mucopolysaccharidosis type 6 (OMIM:253200, 16/28)
- BLM (BLM RecQ like helicase): Bloom syndrome (ORPHA:125, occasional)
- BORCS5 (BLOC-1 related complex subunit 5): Infantile osteopetrosis with neuroaxonal dysplasia (ORPHA:85179, occasional)
- BTK (Bruton tyrosine kinase): isolated growth hormone deficiency type III (OMIM:307200)
- CACNA1C (calcium voltage-gated channel subunit alpha1 C): Timothy syndrome (OMIM:601005, occasional)
- CARD11 (caspase recruitment domain family member 11): immunodeficiency 11b with atopic dermatitis (OMIM:617638, 4/8)
- CASP8 (caspase 8): autoimmune lymphoproliferative syndrome type 2B (OMIM:607271, 2/2)
- CD247 (CD247 molecule): T-B+NK+ severe combined immunodeficiency due to CD3delta/CD3epsilon/CD3zeta deficiency (ORPHA:169160, occasional)
- CD3D (CD3 delta subunit of T-cell receptor complex): T-B+NK+ severe combined immunodeficiency due to CD3delta/CD3epsilon/CD3zeta deficiency (ORPHA:169160, occasional)
- CD3E (CD3 epsilon subunit of T-cell receptor complex): T-B+NK+ severe combined immunodeficiency due to CD3delta/CD3epsilon/CD3zeta deficiency (ORPHA:169160, occasional)
- CFAP54 (cilia and flagella associated protein 54): primary ciliary dyskinesia 54 (OMIM:621125, 1/1)
- CFB (complement factor B): complement factor b deficiency (OMIM:615561)
- CHD7 (chromodomain helicase DNA binding protein 7): Omenn syndrome (ORPHA:39041, frequent)
- CILK1 (ciliogenesis associated kinase 1): Cranioectodermal dysplasia 6 (OMIM:621337, 1/1)
- CITED2 (Cbp/p300 interacting transactivator with ED-rich tail 2): Atrial septal defect, ostium secundum type (ORPHA:99103, very rare)
- CLPB (ClpB family mitochondrial disaggregase): Autosomal dominant severe congenital neutropenia (ORPHA:486, frequent)
- COPZ1 (coat protein complex I subunit zeta 1): severe congenital neutropenia 12 (OMIM:621439, 1/1)
- CREBBP (CREB binding lysine acetyltransferase): Rubinstein-Taybi syndrome due to 16p13.3 microdeletion (ORPHA:353281, occasional); Rubinstein-Taybi syndrome due to CREBBP mutations (ORPHA:353277, occasional)
- CTLA4 (cytotoxic T-lymphocyte associated protein 4): Autoimmune lymphoproliferative syndrome due to CTLA4 haploinsuffiency (ORPHA:436159, frequent)
- CTSA (cathepsin A): brain small vessel disease 6 with leukoencephalopathy (OMIM:621394, 1/1)
- CXCR4 (C-X-C motif chemokine receptor 4): WHIM syndrome (ORPHA:51636, frequent)
- DCLRE1C (DNA cross-link repair 1C): Omenn syndrome (ORPHA:39041, frequent); Omenn syndrome (OMIM:603554, 1/1); severe combined immunodeficiency due to DCLRE1C deficiency (OMIM:602450)
- DNAI1 (dynein axonemal intermediate chain 1): primary ciliary dyskinesia 1 (OMIM:244400)
- DNAI2 (dynein axonemal intermediate chain 2): primary ciliary dyskinesia 9 (OMIM:612444)
- DNAJC21 (DnaJ heat shock protein family (Hsp40) member C21): Shwachman-Diamond syndrome (ORPHA:811, occasional)
- DNM1L (dynamin 1L): encephalopathy, lethal, due to defective mitochondrial peroxisomal fission 1 (OMIM:614388, 1/1)
- DNMT3B (DNA methyltransferase 3 beta): immunodeficiency-centromeric instability-facial anomalies syndrome 1 (OMIM:242860)
- DOCK8 (dedicator of cytokinesis 8): Combined immunodeficiency due to DOCK8 deficiency (ORPHA:217390, very frequent)
- EFL1 (elongation factor like GTPase 1): Shwachman-Diamond syndrome (ORPHA:811, occasional)
- ELANE (elastase, neutrophil expressed): Autosomal dominant severe congenital neutropenia (ORPHA:486, frequent)
- EP300 (EP300 lysine acetyltransferase): Rubinstein-Taybi syndrome due to EP300 haploinsufficiency (ORPHA:353284, occasional)
- EPG5 (ectopic P-granules 5 autophagy tethering factor): neurodevelopmental disorder with parkinsonism or other movement abnormalities (OMIM:621506, 2/2)
- FANCF (FA complementation group F): Fanconi anemia complementation group F (OMIM:603467, 1/1)
- FCGR3B (Fc gamma receptor IIIb): Neonatal alloimmune neutropenia (ORPHA:464370, frequent)
- FOCAD (focadhesin): liver disease, severe congenital (OMIM:619991, 2/14)
- FOXN1 (forkhead box N1): T-cell immunodeficiency with thymic aplasia (ORPHA:83471, frequent); T-cell lymphopenia, infantile, with or without nail dystrophy, autosomal dominant (OMIM:618806, 5/25)
- FOXP3 (forkhead box P3): Immune dysregulation-polyendocrinopathy-enteropathy-X-linked syndrome (ORPHA:37042, very rare)
- GATA4 (GATA binding protein 4): Atrial septal defect, ostium secundum type (ORPHA:99103, very rare)
- GATA6 (GATA binding protein 6): Atrial septal defect, ostium secundum type (ORPHA:99103, very rare)
- GFI1 (growth factor independent 1 transcriptional repressor): Autosomal dominant severe congenital neutropenia (ORPHA:486, frequent)
- ICOS (inducible T cell costimulator): immunodeficiency, common variable, 1 (OMIM:607594)
- ICOSLG (inducible T cell costimulator ligand): immunodeficiency 119 (OMIM:620825, 1/1)
- IFIH1 (interferon induced with helicase C domain 1): Aicardi-Goutieres syndrome 7 (OMIM:615846, 1/5)
- IFNGR1 (interferon gamma receptor 1): immunodeficiency 27A (OMIM:209950)
- IGHG2 (immunoglobulin heavy constant gamma 2 (G2m marker)): Recurrent infections associated with rare immunoglobulin isotypes deficiency (ORPHA:183675, occasional)
- IGKC (immunoglobulin kappa constant): Recurrent infections associated with rare immunoglobulin isotypes deficiency (ORPHA:183675, occasional)
- IKBKG (inhibitor of nuclear factor kappa B kinase regulatory subunit gamma): ectodermal dysplasia and immunodeficiency 1 (OMIM:300291, 1/1)
- IL12RB1 (interleukin 12 receptor subunit beta 1): Mendelian susceptibility to mycobacterial diseases due to complete IL12RB1 deficiency (ORPHA:319552, occasional)
- IL17RA (interleukin 17 receptor A): immunodeficiency 51 (OMIM:613953, 5/21)
- IL2RG (interleukin 2 receptor subunit gamma): T-B+NK- severe combined immunodeficiency due to gamma chain deficiency (ORPHA:276, very frequent); combined T cell and B cell immunodeficiency (OMIM:312863); T-B+ severe combined immunodeficiency due to gamma chain deficiency (OMIM:300400); 1 more
- IL7R (interleukin 7 receptor): Omenn syndrome (ORPHA:39041, frequent); immunodeficiency 104 (OMIM:608971)
- IRF1 (interferon regulatory factor 1): immunodeficiency 117 (OMIM:620668, 2/2)
- IRF8 (interferon regulatory factor 8): immunodeficiency 32B (OMIM:226990)
- ITPR3 (inositol 1,4,5-trisphosphate receptor type 3): immunodeficiency 133 (OMIM:621254, 4/4)
- JAK3 (Janus kinase 3): T-B+ severe combined immunodeficiency due to JAK3 deficiency (OMIM:600802, 1/1)
- KDM6B (lysine demethylase 6B): neurodevelopmental disorder with coarse facies and mild distal skeletal abnormalities (OMIM:618505, 2/2)
- KNSTRN (kinetochore localized astrin (SPAG5) binding protein): Roifman-Chitayat Syndrome (OMIM:613328)
- LAMA3 (laminin subunit alpha 3): Severe generalized junctional epidermolysis bullosa (ORPHA:79404, occasional)
- LAMB3 (laminin subunit beta 3): Severe generalized junctional epidermolysis bullosa (ORPHA:79404, occasional)
- LAMC2 (laminin subunit gamma 2): Severe generalized junctional epidermolysis bullosa (ORPHA:79404, occasional)
- LRBA (LPS responsive beige-like anchor protein): combined immunodeficiency due to LRBA deficiency (OMIM:614700, 5/5)
- LTBP3 (latent transforming growth factor beta binding protein 3): geleophysic dysplasia 3 (OMIM:617809)
- MAN2B1 (mannosidase alpha class 2B member 1): Alpha-mannosidosis, infantile form (ORPHA:309282, frequent); Alpha-mannosidosis, adult form (ORPHA:309288, occasional)
- MCIDAS (multiciliate differentiation and DNA synthesis associated cell cycle protein): ciliary dyskinesia, primary, 42 (OMIM:618695, 9/9)
- MDGA2 (MAM domain containing glycosylphosphatidylinositol anchor 2): developmental and epileptic encephalopathy 122 (OMIM:621608, 2/2)
- MTM1 (myotubularin 1): X-linked centronuclear myopathy (ORPHA:596, frequent)
- MYH6 (myosin heavy chain 6): Atrial septal defect, ostium secundum type (ORPHA:99103, very rare)
- NBN (nibrin): Nijmegen breakage syndrome (OMIM:251260, 1/1)
- NHEJ1 (non-homologous end joining factor 1): Cernunnos-XLF deficiency (OMIM:611291, 3/3)
- NIPBL (NIPBL cohesin loading factor): Cornelia de Lange syndrome 1 (OMIM:122470)
- NKX2-5 (NK2 homeobox 5): Atrial septal defect, ostium secundum type (ORPHA:99103, very rare)
- NUDCD3 (NudC domain containing 3): Omenn syndrome (ORPHA:39041, frequent)
- PIGA (phosphatidylinositol glycan anchor biosynthesis class A): multiple congenital anomalies-hypotonia-seizures syndrome 2 (OMIM:300868, 3/3)
- PIK3CD (phosphatidylinositol-4,5-bisphosphate 3-kinase catalytic subunit delta): Roifman-Chitayat Syndrome (OMIM:613328)
- PNP (purine nucleoside phosphorylase): purine nucleoside phosphorylase deficiency (OMIM:613179)
- POLR3A (RNA polymerase III subunit A): Wiedemann-Rautenstrauch syndrome (OMIM:264090, 2/3)
- PPFIA3 (PPFI scaffold protein A3): PPFIA3-related neurodevelopmental disorder (OMIM:621122, 1/1)
- PSMB10 (proteasome 20S subunit beta 10): Omenn syndrome (ORPHA:39041, frequent)
- PSMB9 (proteasome 20S subunit beta 9): proteasome-associated autoinflammatory syndrome 6 (OMIM:620796, 1/3)
- RAG1 (recombination activating 1): severe combined immunodeficiency, autosomal recessive, T cell-negative, B cell-negative, NK cell-positive (OMIM:601457); Omenn syndrome (ORPHA:39041, frequent); Omenn syndrome (OMIM:603554, 1/1)
- RAG2 (recombination activating 2): severe combined immunodeficiency, autosomal recessive, T cell-negative, B cell-negative, NK cell-positive (OMIM:601457); Omenn syndrome (ORPHA:39041, frequent); Omenn syndrome (OMIM:603554, 1/1)
- RANBP2 (RAN binding protein 2): familial acute necrotizing encephalopathy (OMIM:608033)
- REL (REL proto-oncogene, NF-kB subunit): immunodeficiency 92 (OMIM:619652, 1/1)
- RFX5 (regulatory factor X5): MHC class II deficiency 5 (OMIM:620818, 1/2)
- RMRP (RNA component of mitochondrial RNA processing endoribonuclease): Omenn syndrome (ORPHA:39041, frequent)
- RNF168 (ring finger protein 168): RIDDLE syndrome (ORPHA:420741, frequent)
- RTN2 (reticulon 2): hereditary spastic paraplegia 12 (OMIM:604805, 1/1)
- RYR1 (ryanodine receptor 1): Congenital multicore myopathy with external ophthalmoplegia (ORPHA:98905, occasional)
- SBDS (SBDS ribosome maturation factor): Shwachman-Diamond syndrome (ORPHA:811, occasional)
- SEC61A1 (SEC61 translocon subunit alpha 1): severe congenital neutropenia 11 (OMIM:620674, 1/1)
- SELENON (selenoprotein N): Rigid spine syndrome (ORPHA:97244, frequent)
- SFTPB (surfactant protein B): Pediatric acute respiratory distress syndrome (ORPHA:685082, occasional)
- SFTPC (surfactant protein C): Pediatric acute respiratory distress syndrome (ORPHA:685082, occasional)
- SGCG (sarcoglycan gamma): autosomal recessive limb-girdle muscular dystrophy type 2C (OMIM:253700, 5/20)
- SLC35A1 (solute carrier family 35 member A1): SLC35A1-CDG (ORPHA:238459, very frequent)
- SLC35C1 (solute carrier family 35 member C1): leukocyte adhesion deficiency type II (OMIM:266265)
- SPINK5 (serine peptidase inhibitor Kazal type 5): Netherton syndrome (OMIM:256500, 3/7)
- SREBF1 (sterol regulatory element binding transcription factor 1): hereditary mucoepithelial dysplasia (OMIM:158310)
- SRP19 (signal recognition particle 19): Autosomal dominant severe congenital neutropenia (ORPHA:486, frequent)
- SYK (spleen associated tyrosine kinase): immunodeficiency 82 with systemic inflammation (OMIM:619381, 2/6)
- TBX20 (T-box transcription factor 20): Atrial septal defect, ostium secundum type (ORPHA:99103, very rare)
- TCIRG1 (T cell immune regulator 1, ATPase H+ transporting V0 subunit a3): Autosomal dominant severe congenital neutropenia (ORPHA:486, frequent)
- TLL1 (tolloid like 1): Atrial septal defect, ostium secundum type (ORPHA:99103, very rare)
- TREX1 (three prime repair exonuclease 1): Retinal vasculopathy with cerebral leukoencephalopathy and systemic manifestations (ORPHA:247691, occasional)
- ZAP70 (zeta chain of T cell receptor associated protein kinase 70): combined immunodeficiency due to ZAP70 deficiency (OMIM:269840); Combined immunodeficiency due to ZAP70 deficiency (ORPHA:911, frequent)
- ZBTB24 (zinc finger and BTB domain containing 24): immunodeficiency-centromeric instability-facial anomalies syndrome 2 (OMIM:614069)
- ZNF699 (zinc finger protein 699): DEGCAGS syndrome (OMIM:619488, 1/13)

Further genes annotated to more specific terms (233):
AASS, ABCD3, AFF4, ALG12, ALMS1, AP3B1, ARID1A, ARID1B, ARID2, ARPC1B, ASAH1, ATP6V0A1, ATP6V1B2, B3GALT6, BLNK, C3, CARMIL2, CAVIN1, CCDC39, CCDC40, CD19, CD27, CD79B, CDON, CEBPE,
CFAP410, CFTR, CLXN, COL11A2, COL4A5, COL4A6, CR2, CRIPTO, CRLF1, CSF2RA, CSF2RB, CSPP1, CYBA, CYBB, CYBC1, DDR2, DISP1, DLL1, DNAAF4, DNAH11, DOCK11, DOCK2, DOT1L, DPF2, DRC1,
DRC4, DST, DZIP1L, EFEMP2, EGFR, ELFN1, EPM2A, ERCC6, EXTL3, FASTKD5, FBLN5, FBXO22, FBXW7, FCGR2A, FCHO1, FGF8, FGFR1, FIG4, FLT3LG, FMO3, FOXH1, GALNS, GAS1, GBA1, GIPC1,
GLB1, GLI2, GNPTAB, GRHL3, HACD1, HLA-DQA1, HLA-DQB1, HYDIN, IDH1, IDS, IGBP1, IGHM, IGLL1, IKZF2, IL21R, IL6ST, INPP4A, IRF4, ITGA7, KAT6A, KCNJ6, KDM6A, KIAA0586, KMT2D, KPTN,
LAT, LEP, LMNB1, LONP1, LRIF1, LRP12, LTBP1, LTBP4, MAN2B2, MAP3K20, MARS2, MASP2, MCCC1, MED25, MEGF10, MID1, MOCS3, MRAP, MTHFD1, MYL2, MYO1H, NADK2, NCF1, NCF2, NDC1,
NDUFA6, NFIX, NFKB1, NFKB2, NHLRC1, NKX2-1, NME5, NODAL, NOS1, NOTCH2NLC, NTRK1, NUTM2B-AS1, ODAD1, ODAD2, ODAD4, ORC6, PAFAH1B1, PANK2, PDHA1, PEPD, PEX1, PGM3, PIGN, PKHD1, PKP1,
PLA2G6, PLCH1, PLD4, PLOD1, PMM2, POLA1, PTCD3, PTCH1, PTCRA, PURA, RAB32, RAC1, RAC2, RELB, RFX7, RFXANK, RFXAP, RILPL1, RNF125, RNU4-2, RNU4ATAC, RNU6ATAC, SAMD9, SCNN1A, SCNN1B,
SCNN1G, SDHD, SERPINH1, SETBP1, SHH, SIAH1, SIX3, SLC25A24, SMARCA2, SMARCA4, SMARCB1, SMARCC2, SMARCD1, SMARCD2, SMARCE1, SMC1A, SMPD1, SNAP29, SOX11, SOX4, SP110, STAG2, STAT3, STAT5B, STIL,
STIM1, STK36, STK4, TAF1, TBC1D24, TBC1D32, TBCD, TBX1, TCF3, TFG, TGFB1, TGIF1, TIMM8A, TM2D3, TNFRSF11A, TNFRSF13B, TNFRSF13C, TONSL, TPM2, TPM3, UBB, UNC119, UNC13A, USB1, VPS33A,
WAS, WDR1, WDR19, WDR35, ZBTB7A, ZIC2, ZNF341, ZNFX1
